Organism: Caenorhabditis elegans
Source: WormEnrichr library GO Biological Process AutoRIF Predicted zscore
Set type: genes predicted for the term from their co-expression with genes already linked to it

Genes (200):
abi-1, acs-13, aka-1, apx-1, athp-1, C01F1.6, C06A1.4, C27C12.3, C27D9.1, C50B6.3, C50E3.5, C50F2.2, cbd-1, cdc-25.1, cdc-48.1, ced-3, cept-2, cey-2, cey-3, cgh-1, chin-1, chs-1, cpar-1, cpb-3, cpg-1,
cpg-2, crml-1, cyb-2.1, cyb-2.2, cye-1, D1044.6, dab-1, daf-18, dagl-2, daz-1, deps-1, dgtr-1, dnj-5, egg-1, egg-2, egg-3, egg-6, elli-1, ent-5, era-1, F02E8.4, F19B10.5, F23D12.2, F26G1.1, F31F6.1,
F31F6.2, F31F6.3, F33E11.3, F41H10.3, F43D2.2, F45F2.10, F54E12.2, F55A12.5, F56C9.10, F56C9.6, gfat-2, gla-3, gld-1, gld-3, gld-4, gldi-5, gln-5, glp-1, gls-1, gon-14, gpd-1, gyg-2, H04D03.2, hcp-1, hop-1,
hpo-40, hrde-1, hrpk-1, hxk-1, icp-1, ifet-1, ima-1, ima-2, inpp-4B, K09E3.7, K12D12.5, kin-4, klc-1, larp-5, lat-1, lex-1, lin-36, lotr-1, M106.2, maco-1, marc-3, mask-1, mcm-2, meg-1, meg-2,
meg-4, memi-1, memi-2, memi-3, mes-1, mex-1, mex-5, mex-6, mip-1, mip-2, mre-11, mrp-4, mrp-7, nasp-2, nefr-1, nemp-1, nos-1, npp-14, npp-7, npp-9, ntl-2.2, oma-2, oops-1, orc-1, par-3,
par-4, perm-1, pgap-1, picc-1, plk-1, plk-3, pod-1, pold-1, pqn-20, pqn-59, ptc-1, ptr-2, puf-10, puf-11, puf-3, puf-5, puf-6, puf-7, pup-2, R04D3.3, R10E4.11, R119.1, rad-54.L, rcor-1, rev-3,
rga-3, rme-2, rmh-1, rnp-8, rskn-1, samp-1, sel-5, snpc-1.2, sqv-5, srgp-1, sumv-1, sun-1, sup-17, T01C3.3, T07C4.3, T11G6.5, T19B4.5, T22D1.5, T24D1.3, tbc-2, tbc-20, tbcd-1, trcs-1, trcs-2, uba-1,
ubxn-6, ufd-3, unc-71, usip-1, usp-4, usp28, W04A8.6, W06B4.1, wago-1, wdr-5.3, wee-1.3, xnd-1, Y41D4B.4, Y43E12A.3, Y48G1C.8, Y56A3A.16, Y57A10A.31, Y59A8B.21, Y65A5A.2, zif-1, ZK688.5, ztf-20, zwl-1, zyg-11, zyg-9

Gene set: ribonucleoprotein complex assembly (GO:0022618)
